Organism: Xenopus laevis
Source: Gene Ontology annotations
Aspect: biological process
Evidence codes: IEA electronic annotation

Genes annotated directly: acts upstream of or within, IEA (8):
etfdh.L, sdha.L, ndufs4.L, wdr93.L, ndufs4.S, ndufb3.L, ndufb3.S, sdha.S

Further genes annotated to more specific terms (50):
cox4i1.S, cox4i2.L, cox4i2.S, cox5a.L, cox5a.S, cox5b.2.L, cox5b.L, cox5b.S, cox6c.L, cox6c.S, cox7a2.L, cox7a2.S, cox7a2l.L, cox7b.L, cox7b.S, cox7c.L, cox7c.S, fdx1.L, fdx1.S, fdx1l.2.L, fdx2.L, ndufa10.L, ndufa10.S, ndufa11.L, ndufa11.S,
ndufa5.L, ndufa5.S, ndufa7.L, ndufa7.S, ndufa8.L, ndufa8.S, ndufb6.L, ndufb6.S, ndufb8.L, ndufb8.S, ndufb9.L, ndufb9.S, ndufc2.S, ndufs1.L, ndufs1.S, ndufv1.L, ndufv2.L, sdhaf2.S, uqcc3.L, uqcr10.S, uqcrb.L, uqcrb.S, uqcrh.L, uqcrh.S, uqcrq.S

GO term: electron transport chain
A process in which a series of electron carriers operate together to transfer electrons from donors to any of several different terminal electron acceptors.
Identifier: GO:0022900
Parent terms: is a generation of precursor metabolites and energy
Child terms with annotated genes: respiratory electron transport chain (46); P450-containing electron transport chain (4)
